Organism: Danio rerio
Source: FishEnrichr library Phenotype GeneRIF Predicted zscore
Set type: genes predicted for the term from their co-expression with genes already linked to it

Genes (69):
- ar (androgen receptor)
- slc31a1 (solute carrier family 31 member 1)
- angptl6 (angiopoietin like 6)
- dlc (deltaC)
- slco1d1 (solute carrier organic anion transporter family, member 1D1)
- sod1 (superoxide dismutase 1, soluble)
- csad (cysteine sulfinic acid decarboxylase)
- hnf1ba (HNF1 homeobox Ba)
- shbg (sex hormone-binding globulin)
- rbp4 (retinol binding protein 4, plasma)
- rdh1 (retinol dehydrogenase 1)
- enc3 (ectodermal-neural cortex 3)
- furina (furin, paired basic amino acid cleaving enzyme a)
- tm4sf5 (transmembrane 4 L six family member 5)
- anxa4 (annexin A4)
- cat (catalase)
- foxa2 (forkhead box A2)
- ghrb (growth hormone receptor b)
- dhh (desert hedgehog signaling molecule)
- fn1b (fibronectin 1b)
- mttp (microsomal triglyceride transfer protein)
- gamt (guanidinoacetate N-methyltransferase)
- igf2a (insulin like growth factor 2a)
- slc26a2 (solute carrier family 26 member 2)
- cldn15lb (claudin 15-like b)
- gcgra (glucagon receptor a)
- cobl (cordon-bleu WH2 repeat protein)
- eepd1 (endonuclease/exonuclease/phosphatase family domain containing 1)
- cyp27b1 (cytochrome P450 family 27 subfamily B member 1)
- fgf19 (fibroblast growth factor 19)
- agt (angiotensinogen)
- ihha (Indian hedgehog signaling molecule a)
- igf2b (insulin like growth factor 2b)
- ttpa (tocopherol (alpha) transfer protein)
- aldh8a1 (aldehyde dehydrogenase 8 family, member A1)
- kcng4b (potassium voltage-gated channel modifier subfamily G member 4b)
- gapdh (glyceraldehyde-3-phosphate dehydrogenase)
- park7 (parkinson protein 7)
- dio1 (iodothyronine deiodinase 1)
- slc2a2 (solute carrier family 2 member 2)
- leg1.2 (liver-enriched gene 1, tandem duplicate 2)
- nr5a2 (nuclear receptor subfamily 5, group A, member 2)
- igf1 (insulin like growth factor 1)
- esr2a (estrogen receptor 2a)
- st3gal7 (ST3 beta-galactoside alpha-2,3-sialyltransferase 7)
- tm4sf4 (transmembrane 4 L six family member 4)
- esr2b (estrogen receptor 2b)
- plxnb2a.1 (plexin b2a, tandem duplicate 1)
- gpx4a (glutathione peroxidase 4a)
- leg1.1 (liver-enriched gene 1, tandem duplicate 1)
- onecutl (one cut domain, family member, like)
- pllp (plasmolipin)
- hsd17b4 (hydroxysteroid 17-beta dehydrogenase 4)
- fdx1 (ferredoxin 1)
- cdo1 (cysteine dioxygenase, type I)
- cyp3a65 (cytochrome P450, family 3, subfamily A, polypeptide 65)
- cxadr (CXADR cell adhesion molecule)
- foxa3 (forkhead box A3)
- myo1b (myosin IB)
- f10 (coagulation factor X)
- dhrs9 (dehydrogenase/reductase 9)
- soat2 (sterol O-acyltransferase 2)
- gata6 (GATA binding protein 6)
- sdc2 (syndecan 2)
- hamp (hepcidin antimicrobial peptide)
- apoc1 (apolipoprotein C1)
- osbpl2b (oxysterol binding protein-like 2b)
- met (MET proto-oncogene, receptor tyrosine kinase)
- dio2 (iodothyronine deiodinase 2)

Set: thyroxine 5'-deiodinase activity
